transforming growth factor beta1 production (GO:0032905)
Rattus norvegicus, miEAA, GO Annotations indirect mature

microRNAs (1):
rno-miR-29b-3p
